# negative regulation of vasculature development (GO:1901343)

Organism: Danio rerio
Source: FishEnrichr library GO Biological Process GeneRIF
Set type: genes linked to the term through PubMed papers that mention both

Genes (11):
arhgap18, bmi1a, cebpa, dcbld2, flt1, jak2a, mir126a, socs1a, stat5a, tmem88a, vegfaa
